Organism: Xenopus tropicalis
Source: Gene Ontology annotations
Aspect: biological process
Evidence codes: IBA biological aspect of ancestor

Genes annotated directly (1):
- tsc22d3 (TSC22 domain family member 3): involved in, IBA

GO term: negative regulation of activation-induced cell death of T cells
Any process that stops, prevents, or reduces the frequency, rate or extent of activation-induced cell death of T cells.
Identifier: GO:0070236
Synonyms: down regulation of activation-induced cell death of T cells; down-regulation of activation-induced cell death of T cells; downregulation of activation-induced cell death of T cells; negative regulation of activation-induced cell death of T lymphocytes; negative regulation of activation-induced cell death of T-cells; negative regulation of activation-induced cell death of T-lymphocytes
Parent terms: is a negative regulation of immune system process; is a negative regulation of T cell apoptotic process; is a regulation of activation-induced cell death of T cells
Regulates: negatively regulates activation-induced cell death of T cells
